Organism: Homo sapiens
Source: Gene Ontology annotations
Aspect: molecular function
Evidence codes: IDA direct assay; IEA electronic annotation

Genes annotated directly (1):
- NAT8: enables, IDA PMID:20392701; IEA

GO term: L-cysteine-S-conjugate N-acetyltransferase activity
Catalysis of the reaction: S-substituted L-cysteine + acetyl-CoA = S-substituted N-acetyl-L-cysteine + CoA + H+.
Identifier: GO:0047198
Synonyms: cysteine-S-conjugate N-acetyltransferase activity
Parent terms: is a L-amino-acid N-acetyltransferase activity
